Organism: Homo sapiens
Source: Enrichr library Rummagene signatures
Set type: gene sets mined from supplementary tables of open-access papers
Resource: https://rummagene.com/

Labelled up (36):
- ALCAM (activated leukocyte cell adhesion molecule)
- CD274 (CD274 molecule)
- CD34 (CD34 molecule)
- CDH1 (cadherin 1)
- CDH3 (cadherin 3)
- CDH5 (cadherin 5)
- CLDN11 (claudin 11)
- CLDN15 (claudin 15)
- CLDN3 (claudin 3)
- CLDN4 (claudin 4)
- CNTN1 (contactin 1)
- CNTN2 (contactin 2)
- ESAM (endothelial cell adhesion molecule)
- F11R (F11 receptor)
- ITGA4 (integrin subunit alpha 4)
- ITGA8 (integrin subunit alpha 8)
- ITGAL (integrin subunit alpha L)
- ITGB2 (integrin subunit beta 2)
- LRRC4 (leucine rich repeat containing 4)
- LRRC4C (leucine rich repeat containing 4C)
- NCAM2 (neural cell adhesion molecule 2)
- NECTIN3 (nectin cell adhesion molecule 3)
- NLGN1 (neuroligin 1)
- NLGN4X (neuroligin 4 X-linked)
- NLGN4Y (neuroligin 4 Y-linked)
- NRCAM (neuronal cell adhesion molecule)
- NRXN1 (neurexin 1)
- NTNG1 (netrin G1)
- PECAM1 (platelet and endothelial cell adhesion molecule 1)
- PTPRC (protein tyrosine phosphatase receptor type C)
- SDC2 (syndecan 2)
- SDC3 (syndecan 3)
- SDC4 (syndecan 4)
- VCAM1 (vascular cell adhesion molecule 1)
- VCAN (versican)
- VTCN1 (V-set domain containing T cell activation inhibitor 1)

Gene set: PMC7772531-mmc1.xlsx-DOWN LGG - UP ACBRI371-Cell Adhesion Molecules CAMs
Study: PMC7772531
